ANXA2
Homo sapiens, miEAA, miRTarBase mature

microRNAs (7):
- hsa-miR-1-3p
- hsa-miR-132-3p
- hsa-miR-133a-3p
- hsa-miR-155-5p
- hsa-miR-206
- hsa-miR-218-5p
- hsa-miR-769-3p
